# protein import into chloroplast stroma

Organism: Arabidopsis thaliana
Source: Gene Ontology annotations
Aspect: biological process
Evidence codes: IBA biological aspect of ancestor; IDA direct assay; IGI genetic interaction; IMP mutant phenotype; ISS sequence or structural similarity

The targeting and import of proteins into the chloroplast stroma. Import depends on ATP hydrolysis catalyzed by stromal chaperones. Chloroplast stromal proteins, such as the S subunit of rubisco, have a N-terminal stromal-import sequence of about 44 amino acids which is cleaved from the protein precursor after import.

Genes annotated directly (31):
- ABA3 (molybdenum cofactor sulfurase (LOS5) (ABA3)): acts upstream of or within, IMP PMID:20374530
- AT2G24020 (Putative BCR, YbaB family COG0718): acts upstream of or within, IGI with ALB4, ALB3 PMID:28684427
- AT3G09860 (actin T1-like protein): involved in, IDA PMID:35929083
- AT5G01590 (histone-lysine N-methyltransferase ATXR3-like protein): acts upstream of or within, IDA PMID:23372012 | involved in, IBA
- AT5G22210 (aspartyl/glutamyl-tRNA (Asn/Gln) amidotransferase subunit B): involved in, IDA PMID:39197452
- AT5G59500 (protein C-terminal S-isoprenylcysteine carboxyl O-methyltransferase): involved in, IDA PMID:39197452
- CLPC1 (CLPC homologue 1): acts upstream of or within, IMP PMID:15659100 | involved in, IBA
- CR88 (Chaperone protein htpG family protein): acts upstream of or within, IMP PMID:23382192
- DAL1 (E3 Ubiquitin ligase family protein): acts upstream of or within, IGI with TOC33 PMID:23118188
- emb1211 (MORN (Membrane Occupation and Recognition Nexus) repeat-containing protein): acts upstream of or within, IDA PMID:23372012
- EMB1923 (embryo defective 1923): involved in, IDA PMID:39197452
- EMB2083 (AAA-type ATPase family protein): acts upstream of or within, IDA PMID:30309901 | involved in, IBA
- emb2458 (FtsH extracellular protease family): acts upstream of or within, IDA PMID:30309901
- emb2737 (embryo defective 2737): involved in, IDA PMID:39197452
- EMB3144 (AAA-type ATPase family protein): acts upstream of or within, IDA PMID:30309901
- FTSH12 (FTSH protease 12): acts upstream of or within, IMP PMID:30309901
- FtsHi1 (FtsH extracellular protease family): acts upstream of or within, IDA PMID:30309901 | involved in, IBA
- HSP93-III (Clp ATPase): acts upstream of or within, ISS PMID:15659100 | involved in, IBA
- MDH (malate dehydrogenase): acts upstream of or within, IMP PMID:30309901
- OEP16-1 (outer plastid envelope protein 16-1): acts upstream of or within, IDA PMID:17261815 | involved in, IBA
- PAP9 (purple acid phosphatase 9): involved in, IMP PMID:34298863; IBA
- PSB29 (photosystem II reaction center PSB29 protein): acts upstream of or within, IDA PMID:15516501 | involved in, IBA
- TIC110 (translocon at the inner envelope membrane of chloroplasts 110): acts upstream of or within, IMP PMID:15659100 | involved in, IBA
- Tic20-I (translocon at the inner envelope membrane of chloroplasts 20): acts upstream of or within, IMP PMID:21266460; IDA PMID:23372012 | involved in, IBA
- Tic20-IV (translocon at the inner envelope membrane of chloroplasts 20-IV): acts upstream of or within, IMP PMID:21266460 | involved in, IBA
- TIC21 (translocon at inner membrane of chloroplasts 21): acts upstream of or within, IMP PMID:16891400 | involved in, IBA
- TIC40 (hydroxyproline-rich glycoprotein family protein): acts upstream of or within, IMP PMID:15659100 | involved in, IBA
- TOC159 (translocon at the outer envelope membrane of chloroplasts 159): acts upstream of or within, IDA PMID:28250068 | involved in, IBA
- TOC75-III (translocon at the outer envelope membrane of chloroplasts 75-III): acts upstream of or within, IMP PMID:21757633 | involved in, IBA
- ycf1: acts upstream of or within, IDA PMID:23372012 | involved in, IDA PMID:23372012; IBA
- ycf2 (Ycf2): acts upstream of or within, IDA PMID:30309901 | involved in, IDA PMID:23372012; IBA

Genes annotated directly: involved in, IBA (12):
- AT1G04945 (HIT-type Zinc finger family protein)
- AT4G15810 (P-loop containing nucleoside triphosphate hydrolases superfamily protein)
- FTSH11 (FTSH protease 11)
- TOC132 (multimeric translocon complex in the outer envelope membrane 132)
- Tic20-II (putative conserved protein ycf60)
- TOC75-IV (Outer membrane OMP85 family protein)
- PAP2
- Tic20-V (TIC 20-v-like protein)
- TOC120 (translocon outer complex protein 120)
- ftsh4 (FTSH protease 4)
- Toc90 (Avirulence induced gene (AIG1) family protein)
- TOC75-I (translocon outer membrane complex 75-I)

Identifier: GO:0045037
Synonyms: chloroplast stroma protein import; protein transport into chloroplast stroma
Parent terms: is a protein transmembrane transport; is a establishment of protein localization to chloroplast; is a protein localization to chloroplast
